Phenotype: sensitive to papuamide B during vegetative growth
Species: Schizosaccharomyces pombe
Database: PomBase single-locus phenotype annotations
Description: A phenotype observed in the vegetative growth phase of the life cycle in which cells show increased sensitivity to papuamide B. Cells stop growing (and may die) at a concentration of papuamide B that allows wild type cells to grow.
Identifier: FYPO:0004184
Synonyms: hypersensitive to papuamide B during vegetative growth
Parent terms: is a increased sensitivity to chemical during vegetative growth

Genes whose perturbation gives this phenotype (1):
- dni1 (tetraspan protein, claudin Dni1): dni1delta (deletion, cell growth assay) PMID:24514900
